# lymphedema-distichiasis syndrome

Organism: Rattus norvegicus
Source: Alliance of Genome Resources disease annotations
Evidence codes: IEA electronic annotation

A syndrome characterized by lymphedema of the limbs and double rows of eyelashes that has material basis in heterozygous mutation in the FOXC2 gene on chromosome 16q24.1.

Associated genes (1):
- Foxc2 (forkhead box C2): implicated via orthology, IEA based on FOXC2 (Hsa)

Identifier: DOID:0111509
Synonyms: hereditary lymphedema-distichiasis syndrome; LPHDST; lymphedema with distichiasis
Parent terms: is a autosomal dominant disease; is a syndrome; is a lymphedema
